Compound: RIPK1-IN-7
Species: Homo sapiens
Database: Probes & Drugs

Targets (48):
- BLK (BLK proto-oncogene, Src family tyrosine kinase): biochemical pActivity 6.86
- PTK6 (protein tyrosine kinase 6): biochemical pActivity 6.96
- MET (MET proto-oncogene, receptor tyrosine kinase): biochemical pActivity 7.04
- ABL2 (ABL proto-oncogene 2, non-receptor tyrosine kinase): biochemical pActivity 6.51
- EIF2AK1 (eukaryotic translation initiation factor 2 alpha kinase 1): inhibitor; biochemical pActivity 7.59
- MAP4K3 (mitogen-activated protein kinase kinase kinase kinase 3): biochemical pActivity 6.97
- PTK2 (protein tyrosine kinase 2): biochemical pActivity 7.05
- MAPK13 (mitogen-activated protein kinase 13): biochemical pActivity 6.46
- YES1 (YES proto-oncogene 1, Src family tyrosine kinase): biochemical pActivity 6.42
- FGR (FGR proto-oncogene, Src family tyrosine kinase): biochemical pActivity 6.33
- EPHA2 (EPH receptor A2): biochemical pActivity 6.47
- MAP4K5 (mitogen-activated protein kinase kinase kinase kinase 5): inhibitor; biochemical pActivity 7.43
- RIPK3 (receptor interacting serine/threonine kinase 3): inhibitor; biochemical pActivity 5.14
- WNK3 (WNK lysine deficient protein kinase 3): biochemical pActivity 7.01
- TNK2 (tyrosine kinase non receptor 2): biochemical pActivity 6.0
- NTRK2 (neurotrophic receptor tyrosine kinase 2): inhibitor; biochemical pActivity 8.1
- TEK (TEK receptor tyrosine kinase): biochemical pActivity 7.12
- MERTK (MER proto-oncogene, tyrosine kinase): inhibitor; biochemical pActivity 7.54
- MAP3K10 (mitogen-activated protein kinase kinase kinase 10): biochemical pActivity 7.3
- NEK2 (NIMA related kinase 2): biochemical pActivity 6.57
- LCK (LCK proto-oncogene, Src family tyrosine kinase): biochemical pActivity 7.37
- FYN (FYN proto-oncogene, Src family tyrosine kinase): biochemical pActivity 6.73
- MAP3K2 (mitogen-activated protein kinase kinase kinase 2): biochemical pActivity 6.59
- BTK (Bruton tyrosine kinase): biochemical pActivity 6.06
- LYN (LYN proto-oncogene, Src family tyrosine kinase): biochemical pActivity 7.07
- ITK (IL2 inducible T cell kinase): biochemical pActivity 7.22
- HCK (HCK proto-oncogene, Src family tyrosine kinase): biochemical pActivity 6.85
- AURKB (aurora kinase B): biochemical pActivity 6.68
- RIPK1 (receptor interacting serine/threonine kinase 1): inhibitor; biochemical pActivity 8.16
- DDR2 (discoidin domain receptor tyrosine kinase 2): biochemical pActivity 6.94
- MAP3K9 (mitogen-activated protein kinase kinase kinase 9): biochemical pActivity 7.28
- STK3 (serine/threonine kinase 3): biochemical pActivity 7.3
- KIT (KIT proto-oncogene, receptor tyrosine kinase): biochemical pActivity 6.74
- RET (ret proto-oncogene): biochemical pActivity 7.18
- ABL1 (ABL proto-oncogene 1, non-receptor tyrosine kinase): biochemical pActivity 6.47
- NTRK3 (neurotrophic receptor tyrosine kinase 3): inhibitor; biochemical pActivity 8.15
- MAP4K2 (mitogen-activated protein kinase kinase kinase kinase 2): biochemical pActivity 6.41
- FLT4 (fms related receptor tyrosine kinase 4): inhibitor; biochemical pActivity 7.7
- FGFR1 (fibroblast growth factor receptor 1): biochemical pActivity 6.9
- FLT1 (fms related receptor tyrosine kinase 1): biochemical pActivity 7.12
- SRC (SRC proto-oncogene, non-receptor tyrosine kinase): biochemical pActivity 6.72
- DDR1 (discoidin domain receptor tyrosine kinase 1): inhibitor; biochemical pActivity 7.46
- NTRK1 (neurotrophic receptor tyrosine kinase 1): inhibitor; biochemical pActivity 7.59
- AXL (AXL receptor tyrosine kinase): inhibitor; biochemical pActivity 7.46
- MAP3K20 (mitogen-activated protein kinase kinase kinase 20): biochemical pActivity 6.34
- EIF2AK2 (eukaryotic translation initiation factor 2 alpha kinase 2): biochemical pActivity 6.81
- EPHA8 (EPH receptor A8): biochemical pActivity 6.63
- EPHA7 (EPH receptor A7): biochemical pActivity 6.72
